Set: positive regulation of protein serine/threonine kinase activity (GO:0071902)
Species: Danio rerio
Database: FishEnrichr library GO Biological Process 2018
Set type: genes annotated to a Gene Ontology biological process

Genes (25):
- pik3r6b (phosphoinositide-3-kinase regulatory subunit 6b)
- ccnyl1 (cyclin Y like 1)
- pdgfbb (platelet derived growth factor subunit Bb)
- ccnt2a (cyclin T2a)
- ccny (cyclin Y)
- fgfr1a (fibroblast growth factor receptor 1a)
- her5 (hairy-related 5)
- rptor (regulatory associated protein of MTOR, complex 1)
- ccnc (cyclin C)
- ccnl1a (cyclin L1a)
- pdgfaa (platelet-derived growth factor alpha polypeptide a)
- cks2 (CDC28 protein kinase regulatory subunit 2)
- ccnt1 (cyclin T1)
- pdgfab (platelet-derived growth factor alpha polypeptide b)
- cks1b (CDC28 protein kinase regulatory subunit 1B)
- ccnt2b (cyclin T2b)
- pdgfd (platelet derived growth factor d)
- ccnl1b (cyclin L1b)
- ccnk (cyclin K)
- pik3r5 (phosphoinositide-3-kinase, regulatory subunit 5)
- cdkn1bb (cyclin dependent kinase inhibitor 1Bb)
- pdgfc (platelet derived growth factor c)
- ccnh (cyclin H)
- cdkn1ba (cyclin dependent kinase inhibitor 1Ba)
- pdgfba (platelet derived growth factor subunit Ba)
